Organism: Drosophila melanogaster
Source: Gene Ontology annotations
Aspect: biological process
Evidence codes: ISS sequence or structural similarity

Genes annotated directly (1):
- Ddx56 (DEAD-box helicase 56): acts upstream of negative effect, ISS PMID:33109765

GO term: host-mediated perturbation of viral RNA genome replication
A process in which a host organism alters or subverts viral RNA genome replication.
Identifier: GO:0044830
Synonyms: modulation by host of viral RNA genome replication; regulation by host of viral RNA genome replication
Parent terms: is a host-mediated perturbation of viral process
Regulates: regulates viral RNA genome replication
